Organism: Danio rerio
Source: Alliance of Genome Resources disease annotations
Evidence codes: IEA electronic annotation

Associated genes (1):
- cib2 (calcium and integrin binding family member 2): implicated via orthology, IEA based on CIB2 (Hsa), Cib2 (Mmu)

Disease: autosomal recessive nonsyndromic deafness 48
An autosomal recessive nonsyndromic deafness that has material basis in mutation in the CIB2 gene on chromosome 15q25.
Identifier: DOID:0110505
Synonyms: autosomal recessive deafness 48; AUTOSOMAL RECESSIVE NONSYNDROMIC HEARING LOSS 48; DFNB48
Parent terms: is a autosomal recessive nonsyndromic deafness
